# schizoaffective disorder

Organism: Homo sapiens
Source: DISEASES (Jensen lab), experiments channel; confidence from 1 to 5

A psychotic disorder that is characterized by recurring episodes of mood fluctuations and a loss of contact with reality.

Genes annotated directly (1):
- GALNT13 (polypeptide N-acetylgalactosaminyltransferase 13): confidence 1, TIGA

Identifier: DOID:5418
Synonyms: schizoaffective disorders
Parent terms: is a psychotic disorder; is a Psychotic Affective Disorders
